# amelogenesis imperfecta hypomaturation type 2A3

Organism: Xenopus laevis
Source: Alliance of Genome Resources disease annotations
Evidence codes: IEA electronic annotation

An amelogenesis imperfecta caused by homozygous mutation in the WDR72 gene.

Associated genes (1):
- wdr72.L (WD repeat domain 72 L homeolog): implicated via orthology, IEA based on WDR72 (Hsa)

Identifier: DOID:0110061
Synonyms: AI2A3; amelogenesis imperfecta hypomaturation type IIA3; amelogenesis imperfecta type IIA3; WDR72-RELATED DISORDER
Parent terms: is a autosomal recessive disease; is a Amelogenesis Imperfecta Hypomaturation Type
